# SLC43A1

Organism: Homo sapiens
Source: miEAA, miRTarBase mature

microRNAs (18):
hsa-miR-1226-3p, hsa-miR-1238-3p, hsa-miR-1304-3p, hsa-miR-204-5p, hsa-miR-211-5p, hsa-miR-27b-3p, hsa-miR-4676-5p, hsa-miR-4755-5p, hsa-miR-484, hsa-miR-5006-3p, hsa-miR-521, hsa-miR-575, hsa-miR-623, hsa-miR-670-3p, hsa-miR-6780a-3p, hsa-miR-6832-3p, hsa-miR-6881-3p, hsa-miR-7111-3p
